# regulation of pronephros size

Organism: Mus musculus
Source: Gene Ontology annotations
Aspect: biological process
Evidence codes: IEA electronic annotation; ISO sequence orthology

Any process that modulates the size of a pronephric kidney.

Genes annotated directly (1):
- Hnf1b (HNF1 homeobox B): involved in, IEA; ISO

Identifier: GO:0035565
Synonyms: regulation of pronephric kidney size
Parent terms: is a regulation of kidney size; part of pronephros morphogenesis
